Tyrphostin AG 490
Homo sapiens, Probes & Drugs

Targets (23):
- MAP4K5 (mitogen-activated protein kinase kinase kinase kinase 5): biochemical pActivity 5.7
- SLK (STE20 like kinase): biochemical pActivity 5.4
- MAP4K2 (mitogen-activated protein kinase kinase kinase kinase 2): biochemical pActivity 5.7
- HIPK4 (homeodomain interacting protein kinase 4): biochemical pActivity 5.6
- PRKD2 (protein kinase D2): biochemical pActivity 5.2
- TAOK1 (TAO kinase 1): biochemical pActivity 5.4
- AXL (AXL receptor tyrosine kinase): biochemical pActivity 6.0
- EEF2K (eukaryotic elongation factor 2 kinase): biochemical pActivity 5.7
- IRAK1 (interleukin 1 receptor associated kinase 1): biochemical pActivity 5.5
- MARK2 (microtubule affinity regulating kinase 2): biochemical pActivity 5.9
- MINK1 (misshapen like kinase 1): biochemical pActivity 5.5
- MKNK2 (MAPK interacting serine/threonine kinase 2): biochemical pActivity 5.5
- GSK3B (glycogen synthase kinase 3 beta): biochemical pActivity 5.9
- PLK1 (polo like kinase 1): biochemical pActivity 5.5
- AURKB (aurora kinase B): biochemical pActivity 6.2
- PIM1 (Pim-1 proto-oncogene, serine/threonine kinase): biochemical pActivity 5.1
- PLK4 (polo like kinase 4): biochemical pActivity 6.2
- EGFR (epidermal growth factor receptor): biochemical pActivity 5.7
- GSK3A (glycogen synthase kinase 3 alpha): biochemical pActivity 5.6
- MAP3K20 (mitogen-activated protein kinase kinase kinase 20): biochemical pActivity 5.5
- MAPKAPK2 (MAPK activated protein kinase 2): biochemical pActivity 5.3
- PLK3 (polo like kinase 3): biochemical pActivity 6.2
- PRKAA1 (protein kinase AMP-activated catalytic subunit alpha 1): biochemical pActivity 5.9
